Abnormal circulating IgA concentration
Homo sapiens, Human Phenotype Ontology gene annotations

An abnormal deviation from normal levels of IgA immunoglobulin in blood.

Identifier: HP:0410240
Synonyms: Abnormal circulating IgA level; Abnormal IgA level in blood
Parent terms: is a Abnormal circulating immunoglobulin concentration
Child terms with annotated genes: Decreased circulating IgA concentration (103); Increased circulating IgA concentration (37)

Genes with this phenotype in their diseases (1):
- ALG12 (ALG12 alpha-1,6-mannosyltransferase): ALG12-CDG (ORPHA:79324, occasional)

Genes in whose patients this phenotype was looked for and not seen (8):
- AK2 : reticular dysgenesis (OMIM:267500, 0/1)
- B2M (beta-2-microglobulin): hypoproteinemia, hypercatabolic (OMIM:241600, 0/2)
- IKZF2 : ICHAD syndrome (OMIM:621234, 0/2); immunodysregulation with variable immunodeficiency and autoimmunity (OMIM:621233, 0/2)
- ITPR3 : immunodeficiency 133 (OMIM:621254, 0/6)
- MAN2B2 (mannosidase alpha class 2B member 2): Congenital disorder of glycosylation, type 1EE (OMIM:621140, 0/1)
- SPINK5 (serine peptidase inhibitor Kazal type 5): Netherton syndrome (OMIM:256500, 0/5)
- WAS : Wiskott-Aldrich syndrome (OMIM:301000, 0/1)
- ZAP70 (zeta chain of T cell receptor associated protein kinase 70): combined immunodeficiency due to ZAP70 deficiency (OMIM:269840, 0/2)

Further genes annotated to more specific terms (132):
IKZF2, CSNK2A1, RNU6ATAC, LETM1, RFXAP, CBLB, WAS, CARD10, IL12A, BTK, CCND1, MMEL1, POLD1, TYMS, DOCK11, LYN, IKBKG, IRF1, IRF5, PRIM1, TCF3, CR2, ADA, AK2, POMP,
CPLX1, LIG1, CTLA4, JAK3, RAG1, IGHG2, CD19, CTBP1, TOM1, RASGRP1, HLA-DQB1, TNFRSF11A, IL6ST, HLA-DQA1, CD40, CD3D, MTOR, BLM, COPZ1, GTF2H5, PIGT, IGKC, MAP3K14, TNFSF15, RNF168,
LAT, NBN, KDM6A, NSD2, PIK3CG, STING1, ITPR3, TRAF3, BACH2, DMRT2, SASH3, NFE2L2, RFX5, TNFRSF13C, TCN2, ATM, TNFRSF13B, ICOS, STAT2, FASLG, PLCG2, IRF2BP2, KMT2D, KNSTRN, SPI1,
PSMB8, SEC61A1, IL2RG, PIGG, TNPO3, PGM3, CD40LG, PMM2, NHEJ1, AICDA, PTPRC, CASP8, RAI1, MVK, IL2RA, SPIB, IPO8, LRBA, CD3E, ITGAV, TOP2B, CD79B, IL12RB1, FAS, IRF4,
MOGS, IL7R, ATP6AP1, LCK, NFKB2, CD247, IGLL1, SYK, OTULIN, ZBTB24, ARPC5, CARD11, PIK3R1, ITCH, FLT3LG, POU2AF1, NFKBIA, ZNF341, BLNK, PDCD1, REL, IVNS1ABP, STIM1, NLRP1, PIK3CD,
RAG2, CASP10, DNMT3B, UNG, NELFA, CAVIN1, DCLRE1C
